regulation of chlorophyll biosynthetic process
Arabidopsis thaliana, Gene Ontology annotations

Any process that modulates the frequency, rate or extent of the chemical reactions and pathways resulting in the formation of chlorophyll, any compound of magnesium complexed in a porphyrin (tetrapyrrole) ring and which functions as a photosynthetic pigment, from less complex precursors.

Identifier: GO:0010380
Parent terms: is a regulation of chlorophyll metabolic process; is a regulation of tetrapyrrole biosynthetic process
Regulates: regulates chlorophyll biosynthetic process
Child terms with annotated genes: negative regulation of chlorophyll biosynthetic process (1); positive regulation of chlorophyll biosynthetic process (11)
Aspect: biological process
Evidence codes: IEA electronic annotation; IEP expression pattern; IGI genetic interaction; IMP mutant phenotype; ISS sequence or structural similarity

Genes annotated directly (17):
- ELIP1 (Chlorophyll A-B binding family protein): involved in, ISS PMID:17553115
- ABCB25 (ABC transporter of the mitochondrion 3): acts upstream of or within, IMP PMID:19710232
- SAUL1 (senescence-associated E3 ubiquitin ligase 1): acts upstream of or within, IMP PMID:19309463
- ELIP2 (Chlorophyll A-B binding family protein): acts upstream of or within, IMP PMID:17553115
- CGA1 (cytokinin-responsive gata factor 1): acts upstream of or within, IMP PMID:22102866
- CLPC1 (CLPC homologue 1): acts upstream of or within, IMP PMID:17291312
- RR10 (response regulator 10): acts upstream of or within, IGI with RR12, RR1 PMID:18723577 | involved in, IEA
- SHW1 (short hypocotyl in white light1): involved in, IMP PMID:18375596
- GLK2 (GOLDEN2-like 2): acts upstream of or within, IGI with GLK2 PMID:19376934
- RR1 (response regulator 1): acts upstream of or within, IGI with RR12, RR10 PMID:18723577
- NTRC (NADPH-dependent thioredoxin reductase C): involved in, IMP PMID:18625226
- AT2G35260 (CAAX protease self-immunity protein): acts upstream of or within, IMP PMID:32198392
- GNC (GATA type zinc finger transcription factor family protein): acts upstream of or within, IMP PMID:22102866
- AT3G22690 (LOW protein: PPR containing-like protein): acts upstream of or within, IEP PMID:19054358
- RR12 (response regulator 12): acts upstream of or within, IGI with RR1, RR10 PMID:18723577 | involved in, IEA
- GPRI1 (GBF's pro-rich region-interacting factor 1): acts upstream of or within, IGI with GPRI1 PMID:19376934
- AT3G55240 (Plant protein 1589 of unknown function): involved in, IMP PMID:38191552

Further genes annotated to more specific terms (9):
- AT3G28990 (Plant protein 1589 of unknown function)
- BPG2 (P-loop containing nucleoside triphosphate hydrolases superfamily protein)
- AT1G10657 (uncharacterized protein)
- PP5.2 (protein phosphatase 5.2)
- LIL3:2 (Chlorophyll A-B binding family protein)
- LIL3:1 (Chlorophyll A-B binding family protein)
- UPM1 (urophorphyrin methylase 1)
- AT5G02580 (argininosuccinate lyase)
- ACDO1 (Protein kinase superfamily protein)
